regulation of nuclear migration along microtubule
Homo sapiens, Gene Ontology annotations

Any process that modulates the frequency, rate or extent of nuclear migration along microtubule.

Identifier: GO:1902838
Synonyms: regulation of microtubule cytoskeleton-dependent nuclear positioning; regulation of microtubule cytoskeleton-dependent nucleus positioning; regulation of microtubule-dependent nuclear positioning; regulation of microtubule-dependent nucleus positioning; regulation of microtubule-mediated nuclear migration; regulation of nuclear migration, microtubule-mediated
Parent terms: is a regulation of organelle transport along microtubule
Regulates: regulates nuclear migration along microtubule
Aspect: biological process
Evidence codes: IEA electronic annotation

Genes annotated directly (1):
- TRIM58 (tripartite motif containing 58): involved in, IEA
